Disease: WOLFRAM SYNDROME 2
Species: Homo sapiens
Database: DisGeNET, all sources
UMLS: C1858028
Class: Disease or Syndrome

Score 0.3 or more (1):
CISD2

Score 0.1 to 0.3 (1):
- SLC9B1 (solute carrier family 9 member B1)

Score below 0.1, mostly text-mined (5):
- WFS1 (wolframin ER transmembrane glycoprotein)
- CAPN2 (calpain 2)
- CISD1 (CDGSH iron sulfur domain 1)
- CISD3 (CDGSH iron sulfur domain 3)
- STING1 (stimulator of interferon response cGAMP interactor 1)
